Kwoniella bestiolae CBS 10118: curated Gene Ontology annotations
Source: UniProt-GOA
Evidence codes: IDA direct assay

DNA (cytosine-5-)-methyltransferase activity (molecular function, GO:0003886)
- I302_102190 (DNA (cytosine-5-)-methyltransferase): enables, IDA PMID:31955845
